GO term: meiotic telomere clustering
Species: Gallus gallus
Database: Gene Ontology annotations
Description: The cell cycle process in which the dynamic reorganization of telomeres occurs in early meiotic prophase, during which meiotic chromosome ends are gathered in a bouquet arrangement at the inner surface of the nuclear envelope proximal to the spindle pole body. This plays an important role in progression through meiosis and precedes synapsis.
Identifier: GO:0045141
Parent terms: is a telomere localization; is a chromosome organization involved in meiotic cell cycle; is a chromosome localization to nuclear envelope involved in homologous chromosome segregation
Child terms with annotated genes: meiotic telomere tethering at nuclear periphery (5)
Aspect: biological process
Evidence codes: IEA electronic annotation

Genes annotated directly (2):
- A0A8V0ZMC9: involved in, IEA
- TERB1 (telomere repeat binding bouquet formation protein 1): involved in, IEA

Further genes annotated to more specific terms (3):
- FBXO47 (F-box protein 47)
- MAJIN (membrane anchored junction protein)
- SUN1 (Sad1 and UNC84 domain containing 1)
